Relations of Homo sapiens SLC17A8 in MSigDB transcription factor motif sets, through Pathway Commons

SLC17A8 has its expression controlled by SREBF1.